# negative regulation of peptidyl-serine dephosphorylation (GO:1902309)

Organism: Homo sapiens
Source: miEAA, GO Annotations indirect mature

microRNAs (181):
hsa-miR-548ak, hsa-miR-5087, hsa-miR-3921, hsa-miR-4682, hsa-miR-6719-3p, hsa-miR-501-5p, hsa-miR-4797-3p, hsa-miR-203b-3p, hsa-miR-323a-5p, hsa-miR-6788-5p, hsa-miR-1251-3p, hsa-miR-6506-5p, hsa-miR-6738-5p, hsa-miR-6730-3p, hsa-miR-6806-5p, hsa-miR-3660, hsa-miR-5089-5p, hsa-miR-1266-3p, hsa-miR-597-3p, hsa-miR-569, hsa-miR-3977, hsa-miR-6872-3p, hsa-miR-32-3p, hsa-miR-1272, hsa-miR-4540,
hsa-miR-4711-3p, hsa-miR-1302, hsa-miR-92b-3p, hsa-miR-548ap-5p, hsa-miR-8069, hsa-miR-2053, hsa-miR-6849-3p, hsa-miR-2392, hsa-miR-548l, hsa-miR-100-5p, hsa-miR-6758-5p, hsa-miR-769-5p, hsa-miR-6513-5p, hsa-miR-5581-3p, hsa-miR-765, hsa-miR-152-5p, hsa-miR-8054, hsa-miR-559, hsa-miR-6878-5p, hsa-miR-548c-5p, hsa-miR-30a-5p, hsa-miR-320a-3p, hsa-miR-627-5p, hsa-miR-5192, hsa-miR-4264,
hsa-miR-30c-2-3p, hsa-miR-26a-5p, hsa-miR-3670, hsa-miR-423-5p, hsa-miR-548y, hsa-miR-548am-5p, hsa-miR-6804-3p, hsa-miR-548o-5p, hsa-miR-4747-5p, hsa-miR-6838-3p, hsa-miR-6734-5p, hsa-miR-511-3p, hsa-miR-3122, hsa-miR-3664-3p, hsa-miR-4691-3p, hsa-miR-4276, hsa-miR-3662, hsa-miR-6867-5p, hsa-miR-203a-5p, hsa-miR-34a-3p, hsa-miR-873-5p, hsa-miR-548ar-5p, hsa-miR-6778-5p, hsa-miR-30c-1-3p, hsa-miR-329-5p,
hsa-miR-548a-5p, hsa-miR-4725-3p, hsa-miR-149-5p, hsa-miR-548ab, hsa-let-7b-5p, hsa-miR-8085, hsa-miR-574-5p, hsa-miR-548d-5p, hsa-miR-182-3p, hsa-miR-548bb-5p, hsa-miR-4526, hsa-miR-548w, hsa-miR-147a, hsa-miR-142-3p, hsa-miR-409-3p, hsa-miR-5002-5p, hsa-miR-3133, hsa-miR-33a-3p, hsa-miR-4653-5p, hsa-miR-200c-5p, hsa-miR-6891-5p, hsa-miR-581, hsa-miR-3934-3p, hsa-miR-876-3p, hsa-miR-5693,
hsa-miR-1914-3p, hsa-miR-548ay-5p, hsa-miR-653-5p, hsa-miR-4468, hsa-miR-7977, hsa-miR-924, hsa-miR-3200-5p, hsa-miR-6825-5p, hsa-miR-3173-3p, hsa-miR-548az-5p, hsa-miR-4495, hsa-miR-548b-3p, hsa-miR-548au-5p, hsa-miR-6818-5p, hsa-miR-4748, hsa-miR-550a-3p, hsa-miR-4775, hsa-miR-122b-5p, hsa-miR-548j-5p, hsa-miR-3614-3p, hsa-miR-6165, hsa-miR-548h-5p, hsa-miR-30a-3p, hsa-miR-1207-3p, hsa-miR-7855-5p,
hsa-miR-4298, hsa-miR-6780b-5p, hsa-miR-450a-1-3p, hsa-miR-302a-5p, hsa-miR-4455, hsa-miR-484, hsa-miR-4464, hsa-miR-6509-5p, hsa-miR-548n, hsa-miR-548av-5p, hsa-miR-877-3p, hsa-miR-3065-3p, hsa-miR-548k, hsa-miR-223-5p, hsa-miR-548b-5p, hsa-miR-6828-5p, hsa-miR-4710, hsa-miR-221-3p, hsa-miR-5196-5p, hsa-miR-7158-3p, hsa-miR-548ae-5p, hsa-miR-619-5p, hsa-miR-7106-5p, hsa-miR-103a-3p, hsa-miR-3913-5p,
hsa-miR-4779, hsa-miR-6783-5p, hsa-miR-5194, hsa-miR-6731-5p, hsa-miR-4445-5p, hsa-miR-5190, hsa-miR-8068, hsa-miR-107, hsa-miR-548aq-5p, hsa-miR-10b-3p, hsa-miR-4786-5p, hsa-miR-4433b-3p, hsa-miR-548ad-5p, hsa-let-7e-5p, hsa-miR-31-5p, hsa-miR-6716-5p, hsa-miR-1233-5p, hsa-miR-4648, hsa-miR-4271, hsa-miR-548i, hsa-miR-30e-3p, hsa-miR-3184-5p, hsa-miR-3152-3p, hsa-miR-548as-5p, hsa-miR-6854-5p,
hsa-miR-194-3p, hsa-miR-6807-5p, hsa-miR-1322, hsa-miR-186-5p, hsa-miR-548t-5p, hsa-miR-887-5p
